Type II Pneumocyte Lung CL:0002063
Mus musculus, Enrichr library Tabula Muris

Set type: marker genes of a cell type
Resource: https://tabula-muris.ds.czbiohub.org/

Genes (84):
Krt23, Arhgef38, Clic3, Wfdc2, Sftpa1, Snx25, Sftpb, Dram1, Prss8, Ank3, Sfta2, Slc26a9, Npw, Tinag, Crb3, Kcnc3, Chia1, Sftpd, Slco4c1, Lamp3, Nkx2-1, Rbpjl, S100g, Prr15l, Cox6a2,
Rab27b, Myo5b, Lgi3, Prmt8, Fgfr2, C6, Cldn18, Atp7b, Matn4, Atp6v1c2, Met, Kcnj15, Epn3, Pla2g1b, Tmem116, Wwc1, Sdc1, Mal2, Slc39a8, Slc34a2, Fasn, Bex2, Muc1, Cdh1, Lamb3,
Lrp2, Sftpc, Ptprf, Ret, Sema4f, Ociad2, Egfl6, Kcne2, Ppp1r9a, Irx3, Aqp5, Mlc1, Acoxl, Baiap2l1, Ager, Scgb1c1, Myh7, Ppp1r14c, Foxa2, Sec14l4, Irx1, Atp1b1, Cldn3, Irx5, Cftr,
Tfcp2l1, Bex4, Myh14, Chi3l1, Myo5c, Irx2, Etv5, Tmem163, Cpm
